Organism: Sus scrofa
Source: Gene Ontology annotations
Aspect: biological process
Evidence codes: ISS sequence or structural similarity

Genes annotated directly: involved in, ISS (4):
- DUSP29 (dual specificity phosphatase 29)
- PPP2R2A (protein phosphatase 2 regulatory subunit Balpha)
- PPP1CB (protein phosphatase 1 catalytic subunit beta)
- PPP2CA (protein phosphatase 2 catalytic subunit alpha)

GO term: protein dephosphorylation
The process of removing one or more phosphoric residues from a protein.
Identifier: GO:0006470
Synonyms: protein amino acid dephosphorylation
Parent terms: is a dephosphorylation; is a protein modification process
